Johanson-Blizzard syndrome
Caenorhabditis elegans, Alliance of Genome Resources disease annotations

A syndrome that involves abnormal development of the pancreas, nose and scalp, with mental retardation, hearing loss and growth failure. It is inherited in an autosomal recessive manner.

Identifier: DOID:14694
Synonyms: ectodermal dysplasia-exocrine pancreatic insufficiency; JBS; malabsorption-ectodermal dysplasia-nasal alar hypoplasia; nasal alar hypoplasia, hypothyroidism, pancreatic achylia, and congenital deafness; nasal alar hypoplasia, hypothyroidism, pancreatic achylia, congenital deafness
Parent terms: is a autosomal recessive disease; is a sensorineural hearing loss; is a imperforate anus; is a intellectual disability; is a exocrine pancreatic insufficiency; is a hypothyroidism; is a ectodermal dysplasia; is a syndrome; is a Growth Disorders
Evidence codes: IEA electronic annotation

Associated genes (1):
- ubr-1 (E3 ubiquitin-protein ligase ubr-1): implicated via orthology, IEA based on UBR1 (Hsa), Ubr1 (Mmu)
